negative regulation of hormone biosynthetic process (GO:0032353)
Drosophila melanogaster, FlyEnrichr library GO Biological Process GeneRIF

Set type: genes linked to the term through PubMed papers that mention both

Genes (17):
- usp (ultraspiracle)
- 3771799
- pum (pumilio)
- ago (archipelago)
- foxo (forkhead box, sub-group O)
- 3772493
- Pten (Phosphatase and tensin homolog)
- p53 (p53)
- chinmo (Chronologically inappropriate morphogenesis)
- Egfr (Epidermal growth factor receptor)
- Hsp83 (Heat shock protein 83)
- prd (paired)
- InR (Insulin-like receptor)
- Cbl (Cbl proto-oncogene)
- Akh (Adipokinetic hormone)
- CycE (Cyclin E)
- EcR (Ecdysone receptor)
